Disease: lip disease
Species: Danio rerio
Database: Alliance of Genome Resources disease annotations
Description: A mouth disease located in the lip.
Identifier: DOID:9297
Synonyms: disease of lips; lip diseases
Parent terms: is a mouth disease
Child terms with annotated genes: orofacial cleft (85); cheilitis (10); Lip Neoplasms (1); cleft lip (38); stomatitis (26)
Evidence codes: IEA electronic annotation

Associated genes (2):
- tp53 (tumor protein p53): marker via orthology, IEA based on TP53 (Hsa)
- cdkn1a (cyclin dependent kinase inhibitor 1A): marker via orthology, IEA based on CDKN1A (Hsa)

Further genes annotated to more specific terms (109):
myh9b, nog1, tbx22, tgfbr2a, prmt1, trim9, il10, ufd1l, gdf6b, arhgap29b, cast, nectin1a, grhl3, dlx4a, nfkbiz, cdh1, fgf1a, tgfb1b, ripk4, col2a1a, golgb1, si:dkey-30c15.12, cdc42, cyb5a, foxe1,
mid1, tox3, loxhd1a, pomt1, mhc1uma, mhc1zfa, mhc1zja, satb2, b3glctb, fgfr1a, specc1la, clu, col11a2, tubb5, fgfr1b, col2a1b, kdm1a, nog3, fgf1b, meis2b, tfap2a, dlx4b, col21a1, phyh, gdf6a,
gstm.1, mhc2dbb, cat, mhc1zea, mhc2dgb, six2a, capzb, meis2a, gstt1a, myh9a, sdc2, irf6, mhc1uba, mapre2, loxhd1b, stac3, slc19a1, nedd4l, mthfd1a, mhc2dab, acvr1l, mhc1zba, lrrc32, mthfd1b, tgfb1a,
gstm.2, alx1, sumo1, mthfr, tgfbr2b, ror2, mhc1zca, mhc2d8.45b1, crispld2, flnbb, gstt1b, tnfb, flnba, specc1lb, yap1, bmp4, mhc1zda, arhgap29a, b3glcta, axin2, nectin1b, colec11, acss2, hspd1, hoxa2b,
ctnnd1, kif7, msx1a, chuk, tnfa, tp63, six2b, mhc2dcb, amotl1
